Organism: Homo sapiens
Source: Harmonizome dataset CORUM Protein Complexes
Set type: protein complex
Association: protein-protein complex associations from curated complexes
Measurement: association by literature curation

Genes (18):
- ATXN7 (ataxin 7)
- KAT2A (lysine acetyltransferase 2A)
- SF3B3 (splicing factor 3b subunit 3)
- SUPT3H (SPT3 homolog, SAGA and STAGA complex component)
- TADA3 (transcriptional adaptor 3)
- TAF10 (TATA-box binding protein associated factor 10)
- TAF12 (TATA-box binding protein associated factor 12)
- TAF13 (TATA-box binding protein associated factor 13)
- TAF2 (TATA-box binding protein associated factor 2)
- TAF4 (TATA-box binding protein associated factor 4)
- TAF5 (TATA-box binding protein associated factor 5)
- TAF5L (TATA-box binding protein associated factor 5 like)
- TAF6 (TATA-box binding protein associated factor 6)
- TAF6L (TATA-box binding protein associated factor 6 like)
- TAF7 (TATA-box binding protein associated factor 7)
- TAF9 (TATA-box binding protein associated factor 9)
- TAF9B (TATA-box binding protein associated factor 9b)
- TRRAP (transformation/transcription domain associated protein)

Set: TFTC complex (TATA-binding protein-free TAF-II-containing complex)
Link: http://mips.helmholtz-muenchen.de/genre/proj/corum/complexdetails.html?id=445
